Persistent Fetal Circulation Syndrome
Homo sapiens, Enrichr library DisGeNET

Set type: genes associated with a disease
Resource: https://www.disgenet.org

Genes (11):
CDAN1, SIRPA, PTEN, LINC01081, CPS1, NOS3, FOXF1, ABCA3, LINC01082, CRHR1, ESRP1
